# Parkinson disease 22, autosomal dominant

Organism: Homo sapiens
Source: GenCC gene-disease validity submissions

Genes (1):
- CHCHD2 (coiled-coil-helix-coiled-coil-helix domain containing 2): strong (autosomal dominant, Genomics England PanelApp); strong (autosomal dominant, Labcorp Genetics (formerly Invitae)) PMID:25662902 PMID:25728432

Identifier: MONDO:0014742
